Organism: Homo sapiens
Source: miEAA, miRPathDB Reactome mature

microRNAs (1):
hsa-miR-92a-3p

microRNA set: Activation and oligomerization of BAK protein
